Organism: Xenopus tropicalis
Source: Alliance of Genome Resources disease annotations
Evidence codes: IEA electronic annotation

Associated genes (13):
- ercc3 (excision repair cross-complementation group 3): marker via orthology, IEA based on Ercc3 (Rno)
- xrcc1 (X-ray repair complementing defective repair in Chinese hamster cells 1): marker via orthology, IEA based on Xrcc1 (Rno)
- ercc2 (excision repair cross-complementation group 2): marker via orthology, IEA based on Ercc2 (Rno)
- osbp (oxysterol binding protein): marker via orthology, IEA based on Osbp (Rno)
- gpx3 (glutathione peroxidase 3): marker via orthology, IEA based on GPX3 (Hsa)
- htra2 (htra serine peptidase 2): marker via orthology, IEA based on Htra2 (Rno)
- gstm1 (glutathione S-transferase mu 1): implicated via orthology, IEA based on GSTM1 (Hsa)
- map2 (microtubule associated protein 2): marker via orthology, IEA based on Map2 (Rno)
- pdia3 (protein disulfide isomerase family A member 3): marker via orthology, IEA based on Pdia3 (Rno)
- LOC100494223 (protein S100-B): marker via orthology, IEA based on S100B (Hsa)
- cert1 (ceramide transporter 1): marker via orthology, IEA based on Cert1 (Rno)
- gstt1 (glutathione S-transferase theta 1): implicated via orthology, IEA based on GSTT1 (Hsa)
- hnrnpk (heterogeneous nuclear ribonucleoprotein K): marker via orthology, IEA based on Hnrnpk (Rno)

Disease: asphyxia neonatorum
A respiratory system disease that is characterized by deprivation of oxygen to a newborn infant that lasts long enough during the birth process to cause physical harm, usually to the brain.
Identifier: DOID:11088
Synonyms: asphyxia in liveborn infant; birth asphyxia; Perinatal Asphyxia; postnatal asphyxia
Parent terms: is a respiratory system disease; is a Asphyxia; is a Infant, Newborn, Diseases
